Organism: Homo sapiens
Source: ChEA3 tissue library, fibroblast
Content: genes co-expressed with the factor in samples of this tissue

Co-expressed genes (300):
BAIAP3, NELFA, ATF7IP2, MCM8, FOXP3, RP11-341N2.5, RPL31P12, CTRC, SYCE1L, ELMOD1, PPATP1, RP11-90H3.1, NUDT17, CTD-2651B20.5, INSL4, FNBP1P1, RPL34P31, ZNF791, ZNF428, RP11-90H3.2, PCSK2, PRDM7, SNX31, FBXO16, GPS2,
TOMM40, RP11-330M2.4, CHTOP, GPATCH4, HMGB1P20, RNF212, CHST12, BNIPL, ZNF602P, SMIM31, PRKAR2A, LILRA4, CLCN2, DNAH3, RP11-124L9.2, FAM27D1, ZNF44, HMGB1P5, RPL5P5, RP11-700P18.2, SIM2, FBXO40, CTC-559E9.6, RP11-1016B18.1, CES4A,
GRIN3B, RP11-172F4.2, TBC1D3I, RPL10P5, FAM229A, UBOX5, ZDHHC4, CYP4F8, RP11-552F3.12, PPIAP29, FLT3LG, AC026248.1, TFAP4, RFXAP, ARID4A, TTF2, PTMA, ZNF649, ITK, ZNF90, IGHVII-28-2, AC104306.1, TMEM156, PI4KAP2, MXD4,
DBR1, RPS19P3, METTL2B, RP11-425L10.1, NSUN5, RHOF, RP11-497H16.7, IFT22, PRPF4, CIAO3, MAP1LC3C, TMEM236, AF111168.1, ROS1, HSFY1, SYT5, PROM2, FFAR4, DMAP1, RP11-65E22.2, ANKRD9, SEC14L6, CASP14, RCSD1, TNFRSF1B,
GSTM5, RGS10, RP11-155G14.1, HMGN2P46, WBP11P1, TMEM203, ENY2, XDH, LRTM2, SMPD4, COQ6, ZNF589, PIK3CD, CTB-47B11.1, POP7, CKS1BP3, TBX6, AACS, DIS3L2, HPS1, SLC24A5, ZNF114, CTD-3088G3.8, ADPRS, ILDR1,
ENPP3, ZNF257, OTUB1, EPHA10, RFX4, MRPL20P1, CHRNB1, ASB16, POLL, RP11-417N10.5, TRAPPC5, NCLN, HMGXB3, CYP1A2, CDHR4, NOC2L, PQBP1, AP005901.1, GMCL2, RPL36AP55, RPL5P29, GINS3, WDR13, CXorf38, AC073264.10,
SIRPAP1, PSMC5, SPATA31C1, PLA2G4D, NLRC3, PLEKHA7, SPRYD4, RP11-601I15.1, CTC-550B14.1, TECPR1, RPL5P22, RPL5P14, LRRC1, POLE, ZC3H18, FBXO25, DDT, FAM86JP, RP11-234A1.1, PABPC1P9, LRWD1, RP11-157L3.11, TXNL4A, BRF1, RNF125,
ZNRF1, HMGB1P11, DFFB, HECW1, RPL19P11, RP11-402L1.12, CLN3, MRPS7, GFOD2, RPL19P13, ZNF321P, HSP90AB2P, RP4-800G7.2, ANAPC1P1, MPP4, B3GNT6, RP11-104C4.6, RPL36AP26, RP11-762H8.2, SKINT1L, HMGN1P10, PDCD7, KIAA1958, TMEM223, RAB13,
ATP5PDP3, RP11-366M4.17, RHOXF2, ZNF576, BBIP1, STK40, ADNP2, TTPA, UBXN11, GDPD1, RELL2, ORAI2, RPL10AP3, RP11-270M14.1, TPI1P4, EBPL, GTF2IP1, AC019129.1, ASB6, LEKR1, EEF1DP5, RP11-72H11.1, C21orf58, MED18, NWD1,
MACC1, WDR83, GABPB2, DDX51, KLHDC4, SCNN1A, CCNI2, PRSS27, HDAC6, APEH, AC073476.1, RPS4XP5, PPP1R10, ME2, TTYH1, SLC25A11, DBF4B, SMYD4, SLC15A1, UBE2J2, RAB3GAP2, CCT6A2P, RNASEH2A, CTC-232H10.1, PI4KAP1,
SUSD1, RP11-643G16.4, TMX4, LIN7B, QTRT1, RP11-791G16.2, RNF121, LY75, G2E3, SIPA1L2, STX16, ZMYND10, PXMP2, ARFRP1, C6orf47, CC2D1A, CTA-215D11.4, POLR3H, RPS24P13, PACSIN3, ZNF714, RDH13, RP11-269C4.1, RP11-270L13.1, HOXA3,
MICOS13, FUT1, TMC2, LRG1, CATSPERG, SIRPB2, RGMA, RP11-183G22.1, HIBADH, RPL7P11, FBXW12, INAVA, KIAA2013, RP11-694O4.1, ASPSCR1, RPP21, ZNF396, AURKAIP1, MED22, LSM7, POLR2J2, RPS27A, RPL34, NDUFS8, CYP4F3

Transcription factor: ZNF696 (zinc finger protein 696)
